peptic ulcer; stomach neoplasms
Homo sapiens, Harmonizome dataset GAD Gene-Disease Associations

disease cluster belonging to disease group cancer (Genetic Association Database)

Set type: disease
Association: gene-disease associations curated from genetic association studies
Measurement: genetic association by data aggregation from genome-wide association and other genetic association studies

Genes (7):
- CXCL8 (C-X-C motif chemokine ligand 8)
- IL1B (interleukin 1 beta)
- IL2 (interleukin 2)
- IL4 (interleukin 4)
- IL6 (interleukin 6)
- TNF (tumor necrosis factor)
- VEGFA (vascular endothelial growth factor A)
